Organism: Macaca mulatta
Source: Gene Ontology annotations
Aspect: biological process
Evidence codes: IBA biological aspect of ancestor

Genes annotated directly (3):
- UNC13A (unc-13 homolog A): involved in, IBA
- UNC13B (unc-13 homolog B): involved in, IBA
- UNC13C (unc-13 homolog C): involved in, IBA

GO term: dense core granule priming
A process that converts unprimed dense core granules (DCVs) to a pool of primed vesicles that are capable of fusing with the plasma membrane (fusion-competent) and thereby releasing their contents. Priming typically occurs after docking.
Identifier: GO:0061789
Synonyms: dense core vesicle priming; large dense-core vesicle priming; LDCV priming
Parent terms: is a protein-containing complex assembly; is a exocytic process; part of dense core granule exocytosis
